Organism: Mus musculus (genes given as human orthologs)
Source: Harmonizome dataset MPO Gene-Phenotype Associations
Set type: phenotype
Association: gene-phenotype associations from phenotyping studies of knockout mice
Measurement: association by various assays depending on phenotype

Genes (17):
ADAM17 ATP7A C8orf44-SGK3 EGFR ETS2 FOXE1 GATA3 KRT10 KRT25 KRT27 KRT71 LIPH PPP1R13L SACK1G TGFA TGM3 TRPV3

Gene list: waved hair
Link: http://www.informatics.jax.org/searches/Phat.cgi?id=MP:0000410
